Organism: Mus musculus
Source: miEAA, TransmiR Transcription factors precursor

microRNAs (119):
mmu-mir-1191b mmu-mir-1199 mmu-mir-12192 mmu-mir-12203 mmu-mir-1231 mmu-mir-1249 mmu-mir-148a mmu-mir-15b mmu-mir-16-2 mmu-mir-1905 mmu-mir-1930 mmu-mir-193a mmu-mir-1943 mmu-mir-1962 mmu-mir-1963 mmu-mir-1970b mmu-mir-1981 mmu-mir-1b mmu-mir-21b mmu-mir-26a-1 mmu-mir-3069 mmu-mir-3074-2 mmu-mir-3077 mmu-mir-3081 mmu-mir-3084-2
mmu-mir-3093 mmu-mir-3094 mmu-mir-3099 mmu-mir-3102 mmu-mir-32 mmu-mir-330 mmu-mir-335 mmu-mir-3471-1 mmu-mir-3572 mmu-mir-375 mmu-mir-3967 mmu-mir-3971 mmu-mir-483 mmu-mir-491 mmu-mir-5099 mmu-mir-5123 mmu-mir-5126 mmu-mir-551b mmu-mir-5618 mmu-mir-5620 mmu-mir-5624 mmu-mir-5710 mmu-mir-6236 mmu-mir-6374 mmu-mir-6391
mmu-mir-6392 mmu-mir-6546 mmu-mir-675 mmu-mir-688 mmu-mir-6897 mmu-mir-6901 mmu-mir-6907 mmu-mir-6912 mmu-mir-6919 mmu-mir-6929 mmu-mir-6936 mmu-mir-6939 mmu-mir-6942 mmu-mir-6948 mmu-mir-6952 mmu-mir-6958 mmu-mir-6964 mmu-mir-6967-1 mmu-mir-6967-2 mmu-mir-6977 mmu-mir-6978 mmu-mir-6980 mmu-mir-6981 mmu-mir-6996 mmu-mir-6997
mmu-mir-6999 mmu-mir-7008 mmu-mir-7014 mmu-mir-7017 mmu-mir-7018 mmu-mir-7024 mmu-mir-7026 mmu-mir-7042 mmu-mir-7048 mmu-mir-705 mmu-mir-7055 mmu-mir-7056 mmu-mir-7064 mmu-mir-7065 mmu-mir-7068 mmu-mir-7070 mmu-mir-7079 mmu-mir-7080 mmu-mir-7081 mmu-mir-7085 mmu-mir-7087 mmu-mir-7089 mmu-mir-7117 mmu-mir-7118 mmu-mir-7213
mmu-mir-7225 mmu-mir-7227 mmu-mir-7235 mmu-mir-7236 mmu-mir-7239 mmu-mir-7240 mmu-mir-7243 mmu-mir-761 mmu-mir-7650 mmu-mir-7661 mmu-mir-7663 mmu-mir-7666 mmu-mir-7672 mmu-mir-7675 mmu-mir-8095 mmu-mir-8102 mmu-mir-8107 mmu-mir-8108 mmu-mir-9-1

microRNA set: Zfp57
